Disease: autosomal dominant nonsyndromic deafness 2A
Species: Xenopus tropicalis
Database: Alliance of Genome Resources disease annotations
Description: An autosomal dominant nonsyndromic deafness that is characterized by high frequency progressive hearing loss and has material basis in mutation in the KCNQ4 gene on chromosome 1p34.2.
Identifier: DOID:0110558
Synonyms: autosomal dominant deafness 2A; AUTOSOMAL DOMINANT NONSYNDROMIC HEARING LOSS 2A; DFNA2A; DFNA 2 nonsyndromic hearing loss; KCNQ4-related condition
Parent terms: is a autosomal dominant nonsyndromic deafness
Evidence codes: IEA electronic annotation

Associated genes (2):
- kcnq4 (potassium channel, voltage gated KQT-like subfamily Q, member 4): implicated via orthology, IEA based on KCNQ4 (Hsa)
- gjb3 (gap junction protein beta 3): implicated via orthology, IEA based on Gjb3 (Mmu)
